Gene set: Paraventricular hypothalamic nucleus, parvicellular division
Species: Mus musculus
Database: Enrichr library Allen Brain Atlas
Set type: genes expressed above or below the brain average in a brain structure
Resource: http://www.brain-map.org/

Up-regulated or higher (301):
A1bg, Aamp, Abat, Acadsb, Acadvl, Acsm5, Acy1, Adamts12, Adgrg1, Afp, Aida, Aldh4a1, Aldoc, Amy2b, Angpt1, Hap1, Apoa5, Aqp4, Arhgap27, Arhgap36, Arl10, Arsk, Asb4, Asl, Ate1,
Atp13a4, Atp13a5, Avp, AW554918, Bahcc1, Baiap3, Bscl2, Bub3, C17ORF80, C1ORF54, C20ORF27, C2ORF57, Cadm1, Calb2, Calcr, Camsap1, Canx, Caprin2, Cartpt, Cbln4, Ccdc180, Ccdc82, Cd200, Cd8b1, Cd99l2,
Cdh1, Cfap100, Cfap52, Clca2, Clcn5, Cldn5, Clec1b, Cnn2, Commd8, Coq8b, Crh, Ctss, CTSV, CYP2J2, Dapl1, Dcaf7, Ddr1, Ddx39a, Dlk1, Dnai3, Dnaja4, Dnajb9, Dnajc11, Dop1a, Dpy19l4,
Dync2h1, Dynlt4, Ece2, Ednra, Eef1d, Efcab9, Epm2aip1, Ern1, Erp29, Erp44, Esr1, Esr2, Etfa, Exosc6, Fads2, Faim2, Fam20b, Fbxo10, Fcrla, Fhl1, Fign, Fis1, Fktn, Foxj1, Frat1,
Frmpd2, Fxyd6, Gabrg1, Gabrq, Gad2, Gal, Galr1, Gap43, Gdpd2, Gem, Get1, Gja1, Gjd4, Glg1, Glp1r, Glra2, Gnai2, Gnl3l, Gns, Got1l1, Gpc1, Gpc3, Gpld1, Gpm6a, Gpr101,
Gpr17, Gpr50, Gpx3, Greb1, Grik1, Grtp1, Gsx1, Gtf2h2, Ngb, Hdac7, HMP19, Hook2, Hsp90b1, Hspa5, Huwe1, Hyou1, Ifne, Ift172, Il4ra, Ints8, Itgb3, Itih3, Kcna5, Kcnh6, Kcnmb1,
KIAA1804, Klhdc8b, Krt8, L1cam, Laptm5, Lbx1, Lca5, Lfng, LOC100507656, LOC728392, LOC728763, Lrrc36, Ly6h, Ly96, Mageh1, Magel2, Maob, Mapk15, Marchf7, Mcfd2, Mef2a, Mesd, Mlst8, Mttp, Mzf1,
N4bp2, Napepld, Necab1, Nenf, Neu2, Nipal3, Nktr, Nnat, Nova1, Npb, Nrsn1, Odad4, Oprd1, Oprk1, Otp, Oxt, P2rx1, Pam, Parp8, Pcbp4, Pcdh17, Pcdh18, Pcsk1, Pcsk1n, Pdgfra,
Pdia6, Peg10, Pgd, Pgrmc1, Pgrmc2, Pitpnm1, Pla2r1, Pmch, Podxl2, Ppm1m, Prmt2, Prpf4, Ptprm, Pusl1, Qpctl, Rbbp6, Rcn1, Rcn2, Rdh14, Rhbdd2, Ring1, Rnpc3, Rpl10, Rpl19, Rpl35,
Rpn1, Rps12, Rps2, Rps3, Rps8, Rsbn1l, Rxfp3, S100pbp, Samd14, Sar1a, Scg2, Sdc2, Sema6c, Sgsm1, Siglecl1, Sim1, Slc1a3, Slc25a13, Slc2a1, Slc33a2, Slc6a11, Slc9a3, Slitrk6, Smad5, Snx14,
Sox2, Spag16, Spag7, Spcs2, Spef2, Spint2, Srp72, Ssr1, Ssr4, Stard3nl, Stard4, Sult6b1, Surf4, Tent5a, Th, Tial1, Timm50, Tm2d3, Tm4sf20, Tmco1, Tmed3, Tmed4, Tmem176a, Tmem176b, Tmem212,
Tmem41a, Tmx1, Tmx4, Tnpo1, Tom1, Tpd52l1, Trh, Trib3, Tro, Trp53bp1, Trpv2, Ttll8, Ucn3, Unc5d, Usp11, Usp22, Vat1, Vax1, Wsb1, Xbp1, Xirp1, Zcchc12, Zdbf2, Zfp57, Zmym3,
Zswim2

Down-regulated or lower (300):
Abcd2, Acot1, Acot9, Acox2, Acsm4, Actl7a, Actn2, Aifm2, Alg1, Ang, Ankrd29, Ankrd33, Anxa1, Apaf1, Apobec2, Arhgap15, Arid4b, Arl14, Arl6ip6, Arrdc2, Asf1a, Asgr1, Atg14, Atp8b1, B3gnt4,
Blzf1, C16ORF78, C1ORF159, C1ra, C2cd3, C6ORF163, C7ORF49, C7ORF62, C8b, C8ORF58, C8ORF59, C8ORF82, C9ORF43, Cabp2, Cby2, Ccdc102a, Ccdc85b, Ccdc93, CCL13, Ccr7, Cd14, Cd226, Cdx4, Cela2a, Cfap251,
Cfap70, Chad, Chd9, Ckm, Cldn14, Cldn16, Clec12b, Clip1, Cln8, Cops9, Coq6, Cpn2, Crygd, Csrnp1, Csta1, CYHR1, Cyp27b1, CYP2C8, Cyth1, Cyth4, DAZ2, Dbp, Dcun1d1, Ddx49, Depdc1a,
Dhps, Diras2, Dlx5, Dmgdh, Dna2, Dnai1, Dpp7, Duoxa2, Efl1, Eppk1, Eri2, Esf1, F13b, F9, Faf1, Fanca, Fbxo2, Fbxw9, Ffar3, Filip1l, Fitm2, Fpr2, Gata6, Gcdh, Gdnf,
Gins3, Glrx3, Gml, Gna13, Gp9, Gpr150, Gpr152, Gpr18, Gpsm3, Gys1, Hapln1, Harbi1, Haus3, Hnrnph2, Hoxb9, Hoxd1, Hpd, Hps3, Hspb1, Hyal2, Hycc2, Ift20, Ikzf5, Il33, Insc,
Insm2, Ints6l, Ipp, Irf2, Irf4, Itgb1bp1, Bri3, Jakmip2, Kazald1, Kcna1, Kcnab3, Kcnj11, Kif17, Knl1, Krt36, Krt71, Krt76, Lactb, Lama5, Las1l, Lcp2, Ldhc, Lig4, Lin54, LOC101928761,
Lrba, Lrrc14b, Lrrc56, Lrrc66, Lrrk1, Mab21l3, Mageb5, Mamdc2, Man2a1, Manea, Marchf10, Mark2, Mcc, Mcm5, Mcts1, Micos10, Mlxip, Mmp2, Mrpl41, Msh3, Msl1, Mtpap, Myo1f, Myo6, Napsa,
Nat8, Ncf1, Neto2, Nfkbid, Nlrp12, Nmrk2, Nol8, Nr4a2, Nrn1l, Ntng2, Oaz3, Ocstamp, Or2c1, Orc1, Osbpl7, Otc, Pabpc1l, Padi2, Pbk, Pdzd8, Pfkfb1, Pgap3, Phlda2, Pigc, Plek,
Plekho1, Plin3, Plk1, Plscr5, Pofut1, Rbp7, Polr2h, Porcn, Ppie, Prickle3, Prkag3, Prkd2, Psca, Pskh1, Ptpmt1, Rab23, Rabgef1, Rad52, Ranbp17, Ranbp6, Rara, Rassf6, Rbak, Rbm28, Rbpj,
Rbpms2, Rcor1, REN, Rnf144b, Rnf182, Rttn, S100a14, Scn4b, Scx, Sec14l4, Spic, Sertad3, Sesn2, Sftpa1, Sftpd, Sharpin, Siah2, Skic3, Slc13a4, SLC22A25, Slc30a8, Slc36a3, Slc37a4, Slc7a2, Snap23,
Snf8, Snx7, Stab2, Stat5a, Suclg2, Syap1, Taf1b, Tas1r2, Tbc1d22a, Tbx19, Tcaf2, Tfdp2, Thoc7, Tiparp, Tiprl, Tirap, Tk1, Tlx3, Tmc5, Tmem135, Tmem140, Tmem60, Tmem81, Tmem87a, Tnfsf4,
Tpx2, Trim38, Tusc1, Tut4, Ubap1, Ube2b, Ubqln3, Ubr7, Ulk4, Uqcrq, Ush1c, Uts2r, Vsig10, Vsig8, Vti1a, Wasf3, Wdr44, Zbtb43, Zdhhc18, Zdhhc3, Zfp217, Zfp422, Zfp526, Zik1, Zng1
